# O76216 (part 1 of 2)

Organism: Drosophila melanogaster
Source: GTRD 18.06
Method: at least one ChIP-seq meta-cluster of the factor in the promoter, -1000 to +100 bp from the transcription start site

Bound genes (5083):
CG7987, Jon65Aii, conu, Slbp, CG31999, Pi3K68D, CG15653, MAPk-Ak2, Vha68-2, CG6785, trr, CG10435, ps, mal, CG6271, Stip1, Opbp, krz, asRNA:CR45479, CG34001, CG17816, gus, FBgn0267912, Rpt4R, bur,
wcy, CG17233, CG33791, nxf4, CG5149, Buffy, tRNA:Thr-AGT-1-4, Cep89, CG1418, Faf2, Sec13, CG7800, CG9886, CG43679, CG11178, Edem1, CG5916, chk, LanB2, CG11679, Setx, RpS7, CG8026, CG6429, CG2931,
CG32795, GluProRS, Kdm2, Hsp83, Pepck1, Rnf146, CG7766, wake, CG7542, CG6195, FBXO11, Psf2, ebi, bbc, Art4, Cds, CG13784, bun, CG8661, spn-F, CG10866, swm, mei-38, Pfrx, Boot,
heph, tRNA:Trp-CCA-2-4, asRNA:CR44053, Khc, CG7148, CG31342, vib, Noa36, kra, CtIP, HERC2, CG13295, SP1173, CG8778, Blos3, snoRNA:Psi18S-640a, NimC1, CG5455, COX5B, CG34183, Fbl6, Vps13D, wek, C1GalTA, asRNA:CR46104,
CG16974, Tsp42Ef, Lztr1, Tim17b, CG11608, Hap40, CG6678, TM4SF, Bcat, twr, Rai1, alpha-Est7, CG30099, Hecw, waw, Mgat1, Rab35, RtGEF, snoRNA:Me18S-A469, l(2)k09022, betaGlu, mir-3645, CG43072, CG1142, CG3626,
crp, CG6650, sordd1, Hsp68, SNF4Agamma, Naus, Tudor-SN, Pfdn5, CG6470, CG8319, MTA1-like, CG43191, CG4658, dbo, Mov10, Irbp18, ci, CG4789, mRRF2, CG12128, CG7492, CG6276, AnxB9, CG10338, asRNA:CR44107,
CG15107, BBIP1, CG8765, Targ3, Irc, Or63a, CG10307, WRNexo, MESR3, Sirt4, cnc, bmm, asRNA:CR43629, app, Hgsnat, Jon74E, lncRNA:CR45791, Parg, Tmep, Ir31a, CG6153, otp, Rab6, asRNA:CR44969, CG6144,
CG5704, CG33632, Edem2, CG7582, spd-2, PIG-U, CG4730, CG1407, Pde6, Acer, CG31800, MCPH1, sgl, CG32576, Cdep, CG11597, RpL13A, sr, CG9948, Gpdh1, asRNA:CR46262, lncRNA:CR46243, hang, FBgn0053199, CG7840,
asRNA:CR45682, Sptz, Best2, Tpc1, Adsl, CG33177, rgr, Dap160, snoRNA:Me28S-C3227b, vap, PIG-V, Naprt, eIF4G2, Cirl, Socs44A, CG30392, Eaf6, mRpL14, snoRNA:Me18S-C1096, CG2906, Bap60, CG30467, Blm, Orai, mRpL19,
pigeon, CG9646, Cap-G, galla-1, smo, CG11811, RpS28b, CG12121, CG3594, CG7011, Ggamma30A, CG6204, Nhe3, EMC10, dgo, Snx1, Clbn, tRNA:Lys-CTT-2-1Psi, Spn77Bb, CG15432, CG14764, CG14102, CG42336, Cht2, unc-5,
Spn31A, CG6845, CG7806, CG33017, CG12213, CG31460, CG3698, CG5921, CG3038, Trf4-1, gukh, CG44286, woc, Dera, mir-11182, Maf1, Ack-like, Naxe, asRNA:CR43833, chinmo, Pbp95, Sil1, Cdk4, svr, lncRNA:CR44339,
CG5521, ND-SGDH, CG5850, RpS27A, sni, heix, CG4042, CG11638, CG10576, Src42A, Pitslre, CG1161, Tomosyn, CG3703, CG30089, CG8155, CG6106, CG2225, Tango11, CG17841, dao, snoRNA:Psi28S-1175a, pre-mod(mdg4)-B, Polr1B, Rho1,
shi, Mcm6, CG14671, Pph13, Fpgs1, Efa6, ItgaPS5, retm, sowah, orb, CG6191, kdn, Kpc1, CG5273, par-6, mir-4949, PIG-P, CG8675, CG1640, Gbeta5, geminin, CG3652, PolQ, Paf-AHalpha, Rab7,
CG2736, Fcp3C, MICU1, PI31, pre-mod(mdg4)-J, Unr, REPTOR, CG14309, wech, FBgn0039959, Vps39, lobo, Lar, RpS30, CG6023, fln, Spf30, snRNA:U5:34A, Nnf1a, Paip1, CG11398, CG12547, conv, l(3)76BDm, VhaM9.7-a,
lncRNA:CR46212, POLDIP2, CG9164, gammaTub37C, CPT2, CG5592, Elp6, Clc, CG5726, Jon44E, CG33332, CG31821, CG9281, Vml, DUBAI, Sgf29, CG13893, Mic26-27, CG3021, FBgn0259705, ena, HUWE1, CG33969, l(1)G0020, CG12321,
Irp-1B, CG12849, snoRNA:Me28S-U2134a, Rcd4, mod(mdg4), CG32573, RpL8, PIG-C, SmD3, Nacalpha, Hrb98DE, Acyp2, CG17855, CG4041, tRNA:Leu-TAG-1-1, Orct2, PhKgamma, Gyc76C, CG6701, CG34313, CG17187, asRNA:CR44972, Dgkepsilon, CG8858, lncRNA:CR45618,
pdgy, CG15784, RpS15Aa, Etl1, Socs36E, iPLA2-VIA, Arl8, Rrp46, IleRS, FAM21, Ctu1, CG17249, Proc-R, baf, PNUTS, RpL26, unc-119, CG3566, Prx6a, CG3356, CG1896, CalpC, CG13926, Pvr, dnc,
Nt5c, snoRNA:Me28S-U2134b, lncRNA:CR44679, CG10254, asl, CG10565, asRNA:CR44653, CG6607, CG42239, CCHa1-R, Prosbeta2, CG3505, CG14657, RpS26, Grip91, CG8611, Vps8, sut1, Brr2, CG15084, mRpL16, CG32409, CG7202, mub, CG14483,
Ube4A, kune, Lamtor4, CG4911, Past1, Pkc98E, l(3)L1231, CG7724, Vmat, CR45033, CG13390, CG11151, CG34279, CG5805, ninaG, Srrm1, tRNA:Arg-ACG-1-9, CG15717, CG18659, CG12236, Epg5, Zn72D, Jwa, msl-1, Mesh1,
GATAd, slpr, Flo2, Psa, Ziz, Not3, CG7367, His2Av, hpo, tRNA:Arg-ACG-1-3, kin17, FBgn0022772, Arpc3B, CG31368, TfIIA-L, goe, CG5555, HP1D3csd, CG11504, Dlic, CysRS, fru, Esyt2, sle, CG33203,
CG15213, CG13707, CG12204, sbr, Torsin, mew, LanB1, Nup54, CG43155, pbl, Septin2, ZnT77C, CG1239, CG17486, Zip89B, CG45084, Cdk2, DPCoAC, snoRNA:Me28S-G3253, snoRNA:Dek-a, Ndfip, Rpt3, CG3808, mRpL33, NTPase,
CG1607, Girdin, Sos, chrb, CG32262, CG33223, kis, kz, FBgn0037417, LBR, FBgn0260441, CG5721, Mfe2, CG33453, Aptx, SmE, sei, Aatf, wge, Pcf11, CG42340, CG42360, mir-iab-8, Fibp, CG34457,
p, CG43290, CG9360, Spn27A, lace, CG7509, Pgant7, CG4611, Larp4B, l(1)G0289, Sec8, CG34288, CG13850, CG6479, mu2, MrgBP, lncRNA:CR42861, CG14286, Tsp42Ed, Exn, BI-1, RpL32, snoRNA:Me18S-C1831, CG17593, a10,
CG1812, CG30010, Rheb, Mal-B2, Ada2b, Xrcc2, tgo, Polr1F, CG8187, Set2, CG31344, ZnT49B, Snrk, lncRNA:CR45670, Lrrk, Hsc20, asRNA:CR44962, MED31, lncRNA:CR45820, Tpi, Rpp20, CG7881, CG7536, NaCP60E, Jon65Ai,
CG9776, sofe, CG2017, kto, Ubc2, Sps1, CG3618, Alg1, CG34199, Megf8, crn, snoRNA:U14:30Eb, Smg5, CG13603, PlexB, Btnd, TrpRS, Rpn2, snoRNA:U14:30Ea, Vps13B, nbs, Helz, lncRNA:CR45221, CG7025, Nse4,
Rsbp15, CG7565, CDK2AP1, CG1486, tacc, Lpin, cg, pippin, aft, AsnS, CG8777, lncRNA:flam, lncRNA:CR45363, mei-W68, Syb, Fdx2, P5CDh1, Pgant1, porin, simj, CG32683, sw, CG7730, Sec16, Ubqn,
Zaf1, l(2)37Bb, CG5973, CG14965, LpR2, pico, lncRNA:CR44517, CG11815, hemo, Gip, Gycalpha99B, Nemp, CG6325, ChLD3, nclb, CG3301, Elp5, CG5535, snoRNA:2R:9445410, CG33170, Lis-1, Su(z)2, Act42A, Ncoa6, SdhBL,
CG2991, Pxt, CG17928, CG1632, regucalcin, CG17768, lncRNA:CR44784, Ace, RpL15, Oatp30B, pum, asRNA:CR45929, TBC1D5, CG9849, lncRNA:CR44809, CG31636, CG30271, U2af38, Syt1, CG11523, Hipk, Tlk, CG42810, CG15514, IM18,
CG16863, CG14805, dod, Ubc4, lncRNA:CR44312, rsh, CG13937, CG5087, CG2182, CG11164, CG11902, Mmp1, CG3744, armi, CG9240, lncRNA:CR45340, mRNA-cap, CG11839, solo, Spt20, Rrp42, Syx8, RpL21, Vps60, I-2,
Cyp1, Arf4, Atg8a, Adar, fry, Doa, CG33465, GckIII, CG7322, Chrac-16, FBgn0266452, EcR, CG34408, g, hng2, Cdc37, Naa20B, l(1)G0196, CG9837, Taf1, Tsp96F, CG15525, pnut, CG9915, CG13775,
PolA1, CG13066, vret, CG31810, lncRNA:CR44994, CG14085, Argk2, Pal1, CG34033, ClpP, CG34253, Spred, CG33095, asRNA:CR45141, Rab1, snRNA:U2:34ABc, cn, Ggt-1, CG9410, Fer1HCH, Nost, CAP, Sac1, CG10462, FBgn0039450,
escl, GCS2alpha, caz, Su(H), FBgn0267727, CG10433, SmD1, ari-2, CG13501, CG43078, ValRS, snoRNA:Psi28S-3327a, CG34310, Parp1, Acox3, CG13096, TSG101, CG9609, hd, jb, CG30016, AspRS, FBgn0026370, CG3407, icln,
bon, Gbeta76C, Fie, S6k, CG12617, sax, Golgin97, CG3860, Slc25A46a, Papst2, CG30108, RhoGAP19D, Sf3b3, Tdg, baz, Polr2E, CG8613, Mcm7, CG4970, RpL14, CG7611, mora, Ttd14, not, CG2887,
CG44040, Itpr, Zip102B, CG4935, CkIIbeta, SCAP, CG10137, CG12974, RpS14a, Usp32, msl-2, gudu, Lsm12a, AkhR, brn, dpr20, Hmt-1, Fic, Syx16, Rab26, CG13084, CG4293, RagA-B, su(w[a]), CG3862,
alphaTub84B, 4E-T, ReepA, Np, Hr96, pic, ND-B14.5B, CG18870, aph-1, Arl4, CG2694, Rab18, CG9839, Nagk, CG15445, pall, Elp4, Cbs, boi, CG16700, CG7950, stwl, tRNA:iMet-CAT-1-4, Nepl16, mio,
lncRNA:CR46119, CG7120, FBgn0038639, CG18747, Rcd5, lncRNA:CR45433, CG13088, yellow-c, Rpn7, Spase22-23, Tmem131, snoRNA:Me18S-U1356b, ncd, CG7943, CG31751, Sfp26Ad, Pym, UQCR-C2, Smyd5, CG15382, CR15345, KdelR, CG8642, CG32061, CG5290,
Obp56b, CG8064, Tep3, COX4, Daxx, CG7789, CG2921, asf1, CG8908, CG10492, CG42258, CG31076, CG32647, mtTFB2, Syx1A, spn-A, CG10600, CG42832, CG2224, CG34200, CG15120, dpr18, abd-A, CG5235, HisRS,
RIOK2, Sem1, Sik3, CG10863, etaTry, RpS3, Diedel, Grp170, Slmap, Cdk1, CG12868, CG12375, glec, ND-B17.2, CG31974, RabGGTb, c(3)G, kappaTry, ttv, rux, DCP2, CG2162, CG10126, Rlip, flfl,
Cog2, CG4565, snoRNA:Psi28S-3342, eIF2Bbeta, Rpt1, CG10383, CG42361, FASN1, oc, CG11044, ArfGAP3, CG42833, CG10931, CG10340, Hmbs, CG7772, Hexim, agt, dmrt93B, jagn, Git, Elp1, Vps52, Cyt-b5-r, CG3529,
Ca-alpha1D, Pten, CG13807, Rad51D, tRNA:Leu-CAA-2-3, CG5359, how, CG4617, CG42376, CG9630, MEP-1, Drsl5, CG1636, CG16986, FBgn0037010, raw, FBgn0036999, subdued, CG8321, Dic1, Spn88Ea, CG4686, CG11756, FBgn0259700, tyf,
Prtl99C, CG34005, CG9799, mRpL54, Ipk2, Kots, DMAP1, CG17977, Glyat, qm, Oseg1, MED24, pk, CG32104, CG13531, htk, sav, Pka-R2, veil, Lrp4, lncRNA:CR46198, CG42568, CG16790, Ciz1, janA,
CASK, pasi1, Rpn1, GLaz, CG6638, MYPT-75D, Irk3, CG11403, Coq4, CG5664, snoRNA:Psi28S-2996, ThrRS, FBgn0037636, CG7639, PNPase, PGAP1, CG11581, Cp19, CG5989, CG4707, DnaJ-H, CG31365, CG34308, CG11590, RFeSP,
crok, CG7065, tRNA:Gly-GCC-1-12, Reepl1, cic, Shawn, CG9775, grsm, CG17328, Asator, dikar, TyrRS-m, Arms, CG40498, Prx2, MED16, CG42553, CG13177, Cdc14, lectin-22C, stac, lncRNA:roX2, bai, lncRNA:yar, CG3552,
slx1, CG2063, CG33270, bin3, Cul1, fl(2)d, RhoGAP68F, Fim, asRNA:CR45162, Hsf, snoRNA:U49:66Db, Nepl3, Sbat, CG8401, mRpS24, VhaM9.7-b, Unc-76, sim, tRNA:Glu-TTC-1-4, Sur-8, FBgn0040237, Trmt112, Upf3, CG4806, lncRNA:mimi,
CG8188, dtn, Pak3, Polr1E, fs(1)K10, CG15701, mld, Hsp26, Ada3, hebe, CG43316, VhaAC39-1, Ltn1, Taf7, MBD-R2, CG30109, MED10, Sap-r, eas, Pih1D1, CG15484, lncRNA:CR43753, CG13430, FBgn0030170, cyr,
Frl, Chmp1, Ac78C, barr, CG5828, CG13398, Atac2, FBgn0044510, snoRNA:Or-aca5, CG14971, uri, aurA, dj-1beta, shtd, CG2260, mRpL17, shrb, RpS10a, CG14903, MESR6, Prosbeta7, Prp8, CG4598, CG17598, DAAM,
milt, CG34357, CG2818, stau, PGAP5, Meics, CG34159, CG7194, CG31729, OSCP1, egl, CG18135, CG3104, RpS21, rhea, CG6659, CG1663, Rpi, CG2202, CG10417, CG3534, scaRNA:MeU5-U42, EMC2A, Veneno, sgll,
lncRNA:CR44127, strat, lncRNA:CR44417, trx, Or59a, Start1, path, mir-4985, Uhg5, CG7166, CG32590, CG7920, Lap1, asRNA:CR44390, snoRNA:Psi18S-1377a, CG6664, Ppox, Urod, CG8209, Tsr1, loj, Sod1, Fer3, Nmt, Edg84A,
Prp3, Rnp4F, Nup93-1, CG13949, Paris, FBgn0260388, wmd, snRNA:U5:35D, Usp12-46, Rbbp5, Ogdh, asRNA:CR44850, CG17110, CG8300, Hira, MED17, SdhD, stj, CG10343, SLIRP2, CG12279, CG33080, Gnf1, CG1316, Dsp1,
TH1, CG8617, CG7544, ppk21, MetRS-m, cora, asRNA:CR46139, CG18528, BCL7-like, MME1, CG12818, CG30161, CG4259, Pits, PGRP-LA, twit, stas, CG7099, CG7484, asRNA:CR45175, snoRNA:Me28S-C2645b, Mlc-c, lncRNA:CR44528, AP-2alpha, CG31122,
CG6094, CG9300, ppk12, CG5377, Gnpat, RpS8, tau, CG8237, CG9175, snf, CG3149, CG17896, shams, Tif-IA, CG8569, crim, Zcchc7, CG13912, Gtpx, CG8087, Mur11Da, Imp, car, CG7741, RpL12,
DNAlig4, CG3040, hop, CG13994, pasi2, hts, Try29F, CG15196, Ehbp1, Nak, CG14478, CG6073, Axs, asRNA:CR46093, mbf1, rho-6, CG12290, alpha4GT1, CG13005, NitFhit, FBgn0031821, ND-13B, CG8516, eff, Rab32,
HBS1, CG13625, COX7B, CG15814, CG13575, cactin, RpL38, Eogt, Yeti, ICA69, CG1233, Sf3b6, CG11200, CG7382, arr, Sgt, GABPI, Srp72, ball, CG11035, Cnot4, RpL28, lncRNA:CR45474, Cerk, CG5281,
AGO1, Rat1, CG4887, cact, Gprk1, Vps51, ASPP, CG12075, ec, Tcs1, CG9855, CG30377, Klp3A, Mnat9, Dmtn, ND-MLRQ, eIF3f1, CG12118, ncm, Tsp66E, dbe, nmdyn-D6, CG2124, pre-mod(mdg4)-H, Fgop2,
Sirup, RpS11, Rpe, Tak1, CG14683, spz6, CG3176, HP4, bsf, Ugalt, CG33672, Wdr59, snoRNA:Me18S-A1061, ACOX1, CG32536, Mpv17, Pif1A, CG4049, CG13045, Ndc80, Grip84, Vps28, CCT1, CG2964, Iswi,
snoRNA:Psi18S-1275, CG5846, CG34132, Ccdc114, PolI, Xport-A, Dhdds, Pex16, CG7071, Chd64, cmet, Fbxo42, CG8475, DCTN1-p150, MRG15, Cyp12a5, CG32440, tRNA:Trp-CCA-2-2, Nrx-1, CG14711, CG13616, eIF4E1, rg, Pgi, RpL7A,
CG11658, MFS10, Cyp40, myd, MESR4, Bet5, mtsh, gammaSnap1, Spindly, GNBP-like3, Sry-beta, CG13151, swa, CG32407, SdhA, Su(z)12, Pomp, ATPsynD, pyd, endos, CG5767, Bin1, Rilpl, Muted, Ufm1,
Pisd, CG15536, CG7879, Top2, CG7326, Klp68D, Tango6, CG42233, LSm7, CG30344, Atox1, lncRNA:CR45937, Rtnl1, ssp2, CG33093, Pp4-19C, Naa40, mir-4910, Samuel, CG8089, Pex14, CG6966, CG6984, mge, CG6923,
Mys45A, CLS, CG17059, Ing3, Mcr, CG9044, Ero1L, rempA, Dg, Atg17, Schip1, Eb1, CG14795, Rab11, Bug22, lncRNA:CR45684, ATPsynCF6, CG42534, CG14130, CG7130, Svil, lncRNA:CR33963, Phs, awd, CG30380,
CG9902, CG42542, mir-4918, CG10466, DnaJ-60, Traf4, CG31957, Rcd-1, snoRNA:Psi18S-1295, CG31207, CG15530, Mettl4, HIP-R, asRNA:CR45663, Tbca, Nelf-A, Lcp2, GstT4, CG14817, EDTP, RpL11, lmgB, CG3732, CG14664, parvin,
caly, Atx2, Efr, CG18809, GstE14, SMC2, Spp, mbt, tRNA:Lys-TTT-2-1, CG30094, CG7208, ND-B8, CG8860, Rim2, CG11714, lncRNA:CR44415, CG14160, Det, EndoA, CCT4, alpha-Man-IIb, Fas1, CG4459, eIF3l, p38c,
Gr64a, Galk, RfC3, Agpat3, ath, HisT, Cyp28a5, Fsn, Csp, CG10581, Cpr67Fb, plu, Dek, CG9288, Vha68-1, B4, CG4860, CG4594, Ufl1, RIC-3, REG, CG5355, CG17508, Zpr1, CG33111,
CG13380, cv, CG7568, snRNA:U4:39B, pre-mod(mdg4)-I, dock, CG45002, fs(1)Yb, CG34231, CG33679, mRpS31, U2af50, EMC3, Atg4a, lncRNA:CR44895, Pgk, CG32313, ttm50, CG3436, RpL31, vers, Tailor, CG2310, CG7706, l(2)k09913,
fd19B, fbl, RhoGAP100F, Orp8, Fkbp59, lbk, Ppat-Dpck, CG2604, Pus10, SMC1, CG2006, CG2852, CG8097, CG12746, Pms2, puml, Cypl, CG13766, CG10098, tun, Trpgamma, Actn3, disco-r, dx, Fancm,
LeuRS-m, fdl, Dd, r-l, RpL39, CG3337, mahj, lncRNA:CR32582, fs(1)N, sick, CG4199, Prp38, Gar1, CG7394, Ppt1, Ubr3, Uros1, mon2, Nop17l, Polr3F, mahe, CCHa2, CG12107, RIOK1, asRNA:CR45891,
Taldo, CG8312, mRpS33, lncRNA:CR44889, CG32817, Klp31E, dsd, CG14621, CG9399, adp, CG8939, CG15390, CG8677, CG5098, Bicra, ND-B16.6, CG34015, PAN3, alc, CG15742, Surf1, Prx3, Cdc5, Appl, MTF-1,
CG31360, sloth1, Tim8, Vps53, TppII, tRNA:Arg-ACG-1-7, Npc1a, Arpc3A, glu, HDAC1, RhoU, CG10494, CanB2, GstD1, msl-3, NiPp1, CG30428, La, fusl, CG12316, CG1789, CG15160, defl, Amph, CG5039,
eRF3, lncRNA:CR44782, morgue, CG10336, Cox10, Grasp65, dor, RN-tre, Xe7, Sf3b2, Ote, bigmax, Syn2, CG9135, gw, exd, hzg, CG42268, Cals, CG32483, aPKC, Sgt1, Lam, snoRNA:Psi18S-920, nub,
CG9643, lncRNA:CR44845, CG33217, CG31021, CG13002, Pep, ND-B17, ssp3, HSPBAP1, CG45092, GstE10, CG10512, CG14414, Polr3K, lncRNA:CR46252, Ric, CG6707, FucTA, mRpS11, Gk2, sut3, mEFG1, Thor, CG32695, CG13970,
senju, Hsdl2, Syx18, CG7430, Rab39, ovo, sqd, CG13698, CG17600, Letm1, mthl10, Mef2, CG17562, prod, nopo, CG3430, CG32812, Polr3D, SsRbeta, CG12713, CG7963, ScpX, CG34459, Pcif1, sncRNA:204,
snRNA:U1:21D, CG9449, hng1, CG11961, Fign, LRR, GstO3, RpL10Ab, mir-4957, Top1, CG7974, snoRNA:Me28S-G3255a, lncRNA:CR44294, Srp19, Tsf2, RpL37A, dmt, snoRNA:Psi28S-1153, Nop10, CG14667, ana, Pngl, BicD, AlaRS-m, Rlb1,
Mcm10, RpLP1, Sec3, Kcmf1, Pde8, aux, slo, bero, lncRNA:CR45393, Sesn, modSP, Stt3B, l(2)k01209, LTV1, Rab21, TFAM, Mapmodulin, Nprl3, CG42788, Clamp, Ssl1, Sema1a, FBgn0082953, CG2147, CG4036,
CG31759, CG8405, ECSIT, Paip2, Asph, Ranbp21, scramb2, cana, Dph3, GC1, Mvk, tRNA:Val-CAC-1-1, RtcB, Nlp, CG32163, par-1, CG4238, CG10959, snoRNA:Me18S-U1356a, RpS19a, CG40045, mod, sub, CG12783, cpa,
cmb, atos, CG13955, mir-318, CG32066, Dora, Dh44, Ack, Rbpn-5, CG16989, Dpm1, CG6908, MRP, Egfrap, Pka-C3, mRpS30, Gas41, Sdc, Snap24, CG5727, CG17292, Arfip, Coq9, Ypel, Sec20,
Sf3a1, lncRNA:CR44814, CG7483, Bub3, Sqor, CG11964, Baldspot, CG13599, Ctr1A, Uhg4, fsd, fray, l(1)G0320, FBgn0033075, CG9992, Sec10, CG17202, gek, Ubr1, GlyRS, CG7849, Cul5, FLASH, CG7970, Gp210,
COX8, FBgn0038421, snoRNA:U49:66Da, Tsp42Ee, CG14186, CG18130, CG32638, mei-217, Scm, l(2)34Fd, RpL6, Rsf1, CG15117, Nuf2, CG7810, SF2, Rrp6, Cdk12, FBgn0010812, CG33958, CG8323, Cpsf6, tRNA:Leu-TAG-1-2, Jra, Ptth,
Clic, inaF-C, Trf2, O-fut1, S6KL, Sec23, cos, bsk, slim, mIF2, Mrp4, CG11710, beat-Ia, CG33964, ca, CG32071, CG34229, CG3009, CG11357, CG13148, eIF5B, CG3651, CG4287, levy, CG43102,
Tb, Shmt, CG14408, COX5A, lncRNA:CR43718, P32, CG11828, RpL36A, Sxl, Acbp3, lncRNA:CR45444, CG33272, trus, Xrp1, CG3894, CG1416, lncRNA:CR44885, CG3918, CG9737, kug, CG6788, dap, Tmem214, eEF1alpha1, CG1637,
Pgam5, CG10638, mip130, Ogg1, Acsx1R, CG1544, Or67b, CG34376, fz4, CG15111, galla-2, Obp99b, CG10602, dgt4, Hip14, Srg3, Cyp6a22, CG43355, snoRNA:Me28S-G3255b, FBgn0261381, Cyt-b5, roq, Polr2F, FBgn0025683, Prestin,
RNaseP:RNA, EMC7, ND-PDSW, FBgn0265186, tRNA:Met-CAT-1-1, Afg3l2, for, CG43181, eEF1gamma, zuc, CG10674, DhpD, CG4440, CG42512, Trax, Pez, CG33500, BTBD9, NAT1, CG9003, Bx42, sau, CG13896, Drat, CG10669,
Golgin245, Spn, Duba, Nnf1b, ph-p, CG11444, snoRNA:Psi28S-2626, Sc2, CG6005, FBgn0036660, CG1463, Spn55B, Ptp4E, lgs, tRNA:Ser-GCT-2-5, CG4586, CG14990, rumi, Tim17b1, APP-BP1, CG1307, mir-4980, Mer, CG4822, Dph1,
CG13001, Tm1, CG31635, Not1, mib2, l(2)dtl, RhoGAP15B, Cubn2, ND-B14.5A, EMC2B, CG33635, Ptp69D, Gem3, RpS13, Bsg, pan, CG6425, PGRP-LF, CG14609, Pgant4, slbo, Nph, CG42260, Rgk1, CG17646,
CG31626, AP-2mu, Rfx, Art7, Rubicon, CG6912, CG4239, CG10405, CG5515, CG9380, lqfR, Cdk9, CG4622, lncRNA:CR45973, Su(var)2-10, Nup153, Rpt6, CG14314, Ubi-p63E, Dpm3, CG14210, GstE6, Dp1, CG4968, Taz,
NC2beta, Smu1, CG8490, tapas, TMEM216, CG34213, Nubpl, nej, nrv2, asRNA:CR45924, Uba2, asRNA:CR43467, snRNA:U1:95Ca, Icmt, CG14312, Pmm2, st, Prosalpha5, Tes, CG31251, Psi, Sec61gamma, CG33932, Drak, bsd,
eEF1delta, CG42658, Eh, Vps16B, CG4404, Gycbeta100B, CG15820, CG11426, CG17186, bug, CG4267, asRNA:CR45620, RpS5b, lncRNA:CR44274, CR18228, asRNA:CR46070, CG11050, CG15435, Tdrd3, SkpA, Plp, CG11170, CG17658, CG15073, Pde11,
Toll-7, CG42559, CG15141, pre-mod(mdg4)-T, Scsalpha1, snoRNA:Me28S-C3227a, Rrp4, l(2)05714, CG4269, rdx, CalpA, cno, mei-S332, RpL36, snoRNA:Psi28S-2444, RpL27A, CG14561, CG4570, CG30394, ERp44, lncRNA:CR45381, DENR, Obsc, CG12182, asRNA:CR44843,
Traf6, CG3500, Dronc, sncRNA:641, lncRNA:CR44103, pcm, Hem, CG8159, key, CG1824, Atu, CG6683, CG12934, Tehao, Spase25, Gmer, CG2211, Pp2B-14D, Oat, Regnase-1, CG11342, osa, prage, CG9705, CG13339,
CG3294, Nazo, Pis, Cox17, CG43736, Nmd3, CG18178, alpha-Man-Ib, lncRNA:CR45352, CG34244, dom, mfr, spt4, Zfrp8, CG10616, Ns3, jigr1, CG7168, spag, ND-39, mir-308, CG10973, Ndae1, CG7707, N,
CG13175, CG16787, RpL41, asRNA:CR44381, Ctu2, eIF3b, Srr, alpha-Catr, wdn, tRNA:iMet-CAT-1-1, ND-23, nwk, Fkbp39, SREBP, CG10731, mei-P22, Spf45, Sec71, Atpalpha, if, asRNA:CR43916, dgt1, CG3309, ohgt, SmydA-8,
CG9961, CG12129, PTP-ER, CG13326, CG13392, EMC6, sesB, Acsx2, Rs1, PGRP-LE, CG9875, CG3335, Mtr3, CG11980, CG11594, CG11986, drosha, MED9, rno, Taf4, nuf, sel, dob, CG17271, CG4975,
CG43322, Hacl, Ptx1, Tsp47F, cnn, CG34228, Ubc10, CG42711, CG1910, CG7564, daed, RhoGEF3, Cpr47Ee, Dlish, CG8461, MED25, Ref1, AsnRS, l(2)k05819, G9a, Gart, Nop60B, CG33981, CG12895, Pink1,
CG5697, CG10543, lectin-33A, nAChRbeta3, Mtpalpha, Mocs2A, CG1677, tefu, Treh, sno, vis, Coa7, CG13365, RluA-2, CG32263, Cht8, CG31075, Sgs3, snoRNA:Psi28S-3308, ash1, cpb, Grip71, MED1, SCAR, mus304,
CG1575, Ten-a, Tab2, CG5346, CG8206, CG5412, CG31717, CG30496, CG14223, Vps33B, CG40472, lolal, TM9SF3, Prp4k, mir-994, CG3735, mask, CG13216, lncRNA:CR44440, tRNA:Leu-AAG-1-2, mor, maf-S, CG33995, CG4957, tRNA:Thr-AGT-2-1,
lilli, Ir40a, su(Hw), Cap-D2, cad, Cog6, CG7744, sp3, Dpy-30L1, asRNA:CR43957, Wnk, CG12826, CG31279, BigH1, ITP, Msp300, Mad, Aldh-III, CG10347, CCT2, CG6602, obe, Polr3H, c11.1, Prp16,
tex, CSN8, alt, CR45716, Nipsnap, UQCR-11, Art8, Iru, CIAPIN1, CG3919, CG41099, eyg, CG32022, BG642312, CG15019, Sfmbt, Rrp40, ND-B12, WDR79, Ppcs, CG32507, Noc1, D1, CG8420, BORCS6,
z, ix, CG8032, inc, Cep135, Gr28b, Plc21C, CG2972, pre-mod(mdg4)-L, Tpr2, Tcs6, lncRNA:CR43989, raptor, Rpn6, Ercc1, CG34198, asRNA:CR44724, CG33158, FBgn0014002, RpS10b, rin, CG17065, hfp, FBgn0086038, Cpr,
CG42671, Vps24, CG30389, Btk, JIL-1, dnk, jdp, CG3511, CG9084, Egfr, achi, AstC, CG32832, Acsl, a, mRpL40, mRpS17, Hs2st, PIG-Wb, IFT52, ko, ERp60, lncRNA:roX1, BEAF-32, fax,
NdufA3, CG15715, CG1275, gammaCOP, hog, pAbp, CG10177, Nup58, Gdap2, CG13334, Wdr81, cin, Sap130, Vlet, ergic53, Trissin, Dgp-1, RalGPS, Hmt4-20, lncRNA:CR45251, fipi, CG9706, Vta1, lncRNA:CR44172, TfIIA-S,
pont, CG6178, CG8197, dpr2, Sema2a, BNIP3, Sply, sala, Uhg3, CG17294, CG10333, Tim9b, Pcd, Drp1, flw, wuho, hdm, Sdb, snoRNA:Me28S-U1848, fz, Pop1, snoRNA:Or-aca4, CG5569, Ugt316A1, stil,
CG4174, CG3625, ScsbetaA, CG9067, Plekhm1, CG7728, mts, CG9674, Snp, mRpL18, p23, mRpL15, CG15025, PIG-Q, ics, CG9515, Evi5, cutlet, CG9030, Indy, CG32486, lectin-28C, Phf7, rump, RhoGEF2,
CG34210, CG8500, CG14450, Orc3, barc, MFS17, CG13609, CG6962, CG8010, CG13671, Hsc70-4, FBgn0058178, Flacc, frc, CG32100, CG34133, her, nan, B52, Ptp61F, mRpS25, asRNA:CR43786, Sld5, Syngr, Sfp24F,
Taf3, Obp47b, Glo1, Ccdc85, CG1971, CG4502, CG5823, Ssu72, CG9663, Arp1, lncRNA:CR43130, Phb2, pch2, Rsph1, Usp10, Dcps, SkpB, CG42680, CG12024, CG5715, nudC, Alg-2, ValRS-m, Elp2, snoRNA:Me28S-G2173
